Organism: Schizosaccharomyces pombe
Source: Gene Ontology annotations
Aspect: biological process
Evidence codes: IC inferred by curator; IGI genetic interaction

Genes annotated directly (4):
- dna2 (DNA replication endonuclease-helicase Dna2): involved in, IC
- pfh1 (DNA repair and recombination protein): involved in, IGI with cdc24 PMID:12409464; IGI with dna2 PMID:15302919
- rnh202 (ribonuclease H2 complex subunit): involved in, IC
- rnh203 (ribonuclease H2 complex subunit): involved in, IC

GO term: removal of RNA primer involved in mitotic DNA replication
Any DNA replication, removal of RNA primer that is involved in mitotic cell cycle DNA replication.
Identifier: GO:1903469
Synonyms: DNA replication, removal of RNA primer involved in DNA replication involved in S phase involved in mitotic cell cycle; DNA replication, removal of RNA primer involved in DNA replication involved in S-phase involved in mitotic cell cycle; DNA replication, removal of RNA primer involved in mitotic nuclear cell cycle DNA replication; Okazaki initiator RNA removal involved in DNA replication involved in S phase involved in mitotic cell cycle; Okazaki initiator RNA removal involved in DNA replication involved in S-phase involved in mitotic cell cycle; Okazaki initiator RNA removal involved in mitotic cell cycle DNA replication
Parent terms: is a DNA replication, removal of RNA primer; is a mitotic cell cycle process; part of mitotic DNA replication
